Organism: Homo sapiens
Source: Harmonizome dataset Pathway Commons Protein-Protein Interactions
Set type: interacting protein
Association: protein-protein associations from low-throughput or high-throughput protein-protein interaction data
Measurement: association by data aggregation

Genes (143):
LAD1, PPAN, NINL, JUP, MIPOL1, FIP1L1, FUBP3, STT3B, EXOSC9, SPICE1, PDZD11, ALG3, DTX3L, MCM2, USP54, LMNA, MATR3, ZC3H18, CTNNA1, PRKCD, TBK1, TJP1, NUP88, SSX2IP, EIF4ENIF1,
ADD3, ECPAS, LSR, LMNB1, PLEKHA1, SIPA1L2, LMNB2, WDR43, RGS7, LYN, STXBP4, PARD3, PTPN14, ILF3, PLEKHA7, MPDZ, TTC7A, RNF2, IQSEC1, CEP72, DDX21, MOB1A, CILK1, MCM4, PKP4,
AMOTL1, LATS2, LZTS2, CTNNB1, HACD3, PLEKHA5, LIN7C, RBM14, DYRK1B, PPP1R12A, TJP2, NOTCH2, HSP90AA1, NME7, MAGI1, CPAP, CSPP1, ARHGEF7, PTPN13, ST6GAL2, TP53BP2, TCHP, CCP110, PRPF3, MPHOSPH9,
AHNAK, USP39, RBM15, XRN2, NCKAP5L, PATJ, LIMA1, NIN, AMOT, CCDC85C, PHLDB2, CNTROB, PAK4, CAMK2G, TBKBP1, NOP56, NOTCH1, ARHGEF6, UTP18, THRAP3, PLEKHG1, RSRC2, CGN, PLEC, MCM7,
SNTB2, SORBS1, BCLAF1, SDAD1, PPP1R13B, OFD1, BUD13, LIMD1, ZNF185, PKP3, SIPA1L3, CEP85, MCM6, MARVELD2, HSP90AB1, MYO1C, PALS1, DKC1, ENTR1, TNRC6B, GFPT1, RADIL, ABLIM3, DDX3X, GTF3C2,
KIAA1671, CTNND1, PKP2, SIPA1L1, CYLD, SNW1, GIGYF1, RBM39, GRIP1, CTTN, DDX51, CPVL, CEP192, KIAA1549, NOP2, LARP7, MIOS, ANAPC1

Set: KIAA1462
KIAA1462.  (NCBI Entrez Gene Database, 57608)
Link: http://www.ncbi.nlm.nih.gov/gene/57608
